# lipid-rich carcinoma

Organism: Homo sapiens
Source: Harmonizome dataset DISEASES Text-mining Gene-Disease Association Evidence Scores
Set type: disease
Association: gene-disease associations from automated text-mining of biomedical literature
Measurement: association by text-mining

Genes (14):
LALBA PLIN2 KRT14 PRLR KRT5 MFGE8 PIP PGR ERBB2 ESR1 LTF CSN1S1 EGFR CD68
